Organism: Rattus norvegicus
Source: miEAA, miRBase Seed family mature

microRNAs (1):
rno-miR-671

microRNA set: CCGGUUC
